Organism: Homo sapiens
Source: miEAA, miRTarBase mature

microRNAs (36):
hsa-let-7a-2-3p, hsa-let-7b-5p, hsa-let-7g-3p, hsa-miR-1226-3p, hsa-miR-126-5p, hsa-miR-1279, hsa-miR-1281, hsa-miR-142-3p, hsa-miR-155-5p, hsa-miR-1915-3p, hsa-miR-3148, hsa-miR-3177-5p, hsa-miR-335-5p, hsa-miR-3674, hsa-miR-4280, hsa-miR-433-3p, hsa-miR-4485-5p, hsa-miR-4694-3p, hsa-miR-4700-3p, hsa-miR-4726-3p, hsa-miR-4795-3p, hsa-miR-5007-3p, hsa-miR-5009-5p, hsa-miR-526b-5p, hsa-miR-552-5p,
hsa-miR-580-3p, hsa-miR-598-3p, hsa-miR-6073, hsa-miR-656-3p, hsa-miR-6764-5p, hsa-miR-6778-3p, hsa-miR-6830-3p, hsa-miR-6840-3p, hsa-miR-708-3p, hsa-miR-8058, hsa-miR-8068

microRNA set: SCAMP1
